Organism: Rattus norvegicus
Source: Gene Ontology annotations
Aspect: biological process
Evidence codes: IBA biological aspect of ancestor; IEA electronic annotation; IMP mutant phenotype; ISO sequence orthology; ISS sequence or structural similarity

Genes annotated directly (3):
- Macf1 (microtubule-actin crosslinking factor 1): involved in, ISS; IBA; ISO
- Tsc1 (TSC complex subunit 1): involved in, IMP PMID:15611338
- Wdpcp (WD repeat containing planar cell polarity effector): acts upstream of or within, ISO

Genes annotated directly: involved in, ISO (12):
Actg1, Actg1l1, Clasp1, Dapk3, Grem1, Iqsec1, Limch1, Osbpl3, Ptk2, Rhod, Vapa, Vcl

Genes annotated directly: involved in, IEA; ISO (6):
Camsap3, Coro1c, Dusp3, Ldb1, Peak1, Prkca

Genes annotated directly: involved in, ISS; ISO (5):
Efna5, Ptpra, Gpm6b, Slk, Epha3

Further genes annotated to more specific terms (49):
- Abl1 (ABL proto-oncogene 1, non-receptor tyrosine kinase)
- Acvrl1 (activin A receptor like type 1)
- Ankrd28 (ankyrin repeat domain 28)
- Apod (apolipoprotein D)
- Arhgap6 (Rho GTPase activating protein 6)
- Capn2 (calpain 2)
- Cfl1 (cofilin 1)
- Clasp2 (cytoplasmic linker associated protein 2)
- Col16a1 (collagen type XVI alpha 1 chain)
- Cttn (cortactin)
- Cul5 (cullin 5)
- Dlc1 (DLC1 Rho GTPase activating protein)
- Dmtn (dematin actin binding protein)
- Dusp22 (dual specificity phosphatase 22)
- Enpp2 (ectonucleotide pyrophosphatase/phosphodiesterase 2)
- Epb41l5 (erythrocyte membrane protein band 4.1 like 5)
- Fam107a (family with sequence similarity 107, member A)
- Fermt2 (FERM domain containing kindlin 2)
- Fmn1 (formin 1)
- Hrg (histidine-rich glycoprotein)
- Hrgl1 (histidine-rich glycoprotein like 1)
- Iqgap1 (IQ motif containing GTPase activating protein 1)
- Itgb1bp1 (integrin subunit beta 1 binding protein 1)
- Kdr (kinase insert domain receptor)
- Lrp1 (LDL receptor related protein 1)
- Map4k4 (mitogen-activated protein kinase kinase kinase kinase 4)
- Mmp14 (matrix metallopeptidase 14)
- Myh9 (myosin, heavy chain 9)
- Myoc (myocilin)
- Nrp1 (neuropilin 1)
- Phldb2 (pleckstrin homology-like domain, family B, member 2)
- Poldip2 (DNA polymerase delta interacting protein 2)
- Ppm1f (protein phosphatase, Mg2+/Mn2+ dependent, 1F)
- Pten (phosphatase and tensin homolog)
- Ptpn11 (protein tyrosine phosphatase, non-receptor type 11)
- Ptprj (protein tyrosine phosphatase, receptor type, J)
- Rab40c (Rab40c, member RAS oncogene family)
- Rac1 (Rac family small GTPase 1)
- Rcc2 (regulator of chromosome condensation 2)
- Rnf7 (ring finger protein 7)
- Rock1 (Rho-associated coiled-coil containing protein kinase 1)
- S100a10 (S100 calcium binding protein A10)
- Sdc4 (syndecan 4)
- Smad3 (SMAD family member 3)
- Src (SRC proto-oncogene, non-receptor tyrosine kinase)
- Tek (TEK receptor tyrosine kinase)
- Thy1 (Thy-1 cell surface antigen)
- Vegfa (vascular endothelial growth factor A)
- Wnt4 (Wnt family member 4)

GO term: regulation of focal adhesion assembly
Any process that modulates the frequency, rate or extent of focal adhesion formation, the establishment and maturation of focal adhesions.
Identifier: GO:0051893
Parent terms: is a regulation of cell-matrix adhesion; is a regulation of cell-substrate junction assembly
Regulates: regulates focal adhesion assembly
Child terms with annotated genes: positive regulation of focal adhesion assembly (32); negative regulation of focal adhesion assembly (20)
